Organism: Danio rerio
Source: Alliance of Genome Resources disease annotations
Evidence codes: IEA electronic annotation

Associated genes (3):
- smc1a (structural maintenance of chromosomes 1A): implicated via orthology, IEA based on SMC1A (Hsa)
- smc1al (structural maintenance of chromosomes 1A, like): implicated via orthology, IEA based on SMC1 (Dme), SMC1 (Sce), SMC1A (Hsa)
- smc1b (structural maintenance of chromosomes 1B): implicated via orthology, IEA based on SMC1 (Dme), SMC1 (Sce)

Disease: Cornelia de Lange syndrome 2
A Cornelia de Lange syndrome that has material basis in a mutation in the SMC1A gene, which encodes a subunit of the cohesin complex, on chromosome Xp11.
Identifier: DOID:0080506
Synonyms: CDLS2
Parent terms: is a X-linked dominant disease; is a Cornelia de Lange syndrome
